Organism: Rattus norvegicus
Source: Gene Ontology annotations
Aspect: biological process
Evidence codes: IBA biological aspect of ancestor; IEA electronic annotation; ISO sequence orthology

Genes annotated directly (2):
- Sack1h (scaffolding CK1 anchoring protein H): involved in, IBA; IEA; ISO
- Htr2a (5-hydroxytryptamine receptor 2A): acts upstream of or within, ISO

Further genes annotated to more specific terms (54):
- Luzp1 (leucine zipper protein 1)
- Htt (huntingtin)
- Klhl21 (kelch-like family member 21)
- Abl1 (ABL proto-oncogene 1, non-receptor tyrosine kinase)
- Filip1 (filamin A interacting protein 1)
- Stil (STIL, centriolar assembly protein)
- Hnrnpu (heterogeneous nuclear ribonucleoprotein U)
- Dvl1 (dishevelled segment polarity protein 1)
- Mapre1 (microtubule-associated protein, RP/EB family, member 1)
- C2cd3 (C2 domain containing 3 centriole elongation regulator)
- Stk3 (serine/threonine kinase 3)
- Spag5 (sperm associated antigen 5)
- Mapre3 (microtubule-associated protein, RP/EB family, member 3)
- Cep192 (centrosomal protein 192)
- Disc1 (DISC1 scaffold protein)
- Anks4b (ankyrin repeat and sterile alpha motif domain containing 4B)
- Cep78 (centrosomal protein 78)
- Diaph1 (diaphanous-related formin 1)
- Aurka (aurora kinase A)
- Cttnbp2nl (CTTNBP2 N-terminal like)
- Pcm1 (pericentriolar material 1)
- Csnk1d (casein kinase 1, delta)
- Gas2l2 (growth arrest-specific 2 like 2)
- Golgb1 (golgin B1)
- Hook3 (hook microtubule-tethering protein 3)
- Mcph1 (microcephalin 1)
- Champ1 (chromosome alignment maintaining phosphoprotein 1)
- Gsk3b (glycogen synthase kinase 3 beta)
- Cep83 (centrosomal protein 83)
- Nudcd3 (NudC domain containing 3)
- Ppp1r9b (protein phosphatase 1, regulatory subunit 9B)
- Gas2l1 (growth arrest-specific 2 like 1)
- Cript (CXXC repeat containing interactor of PDZ3 domain)
- Kif20b (kinesin family member 20B)
- Cep350 (centrosomal protein 350)
- Pibf1 (progesterone immunomodulatory binding factor 1)
- Dctn2 (dynactin subunit 2)
- Ush1c (USH1 protein network component harmonin)
- Cep131 (centrosomal protein 131)
- Cep63 (centrosomal protein 63)
- Mid2 (midline 2)
- Lrrc45 (leucine rich repeat containing 45)
- Cep250 (centrosomal protein 250)
- Sack1d (scaffolding CK1 anchoring protein D)
- Trim69 (tripartite motif-containing 69)
- Ttk (Ttk protein kinase)
- Bbs4 (Bardet-Biedl syndrome 4)
- Mid1 (midline 1)
- Mapre2 (microtubule-associated protein, RP/EB family, member 2)
- Ccdc14 (coiled-coil domain containing 14)
- Snx10 (sorting nexin 10)
- Filip1l (filamin A interacting protein 1-like)
- Dstl1 (dystonin like 1)
- 4933427D14Rikl (RIKEN cDNA 4933427D14 gene like)

GO term: protein localization to cytoskeleton
A process in which a protein is transported to, or maintained in, a location within the cytoskeleton.
Identifier: GO:0044380
Synonyms: protein localisation to cytoskeleton
Parent terms: is a protein localization to organelle
Child terms with annotated genes: chromosome passenger complex localization to spindle midzone (1); protein localization to microtubule cytoskeleton (46); protein localization to actin cytoskeleton (7)
